Organism: Homo sapiens
Source: Enrichr library Elsevier Pathway Collection
Set type: genes taking part in a curated pathway
Resource: http://www.transgene.ru/disease-pathways/

Genes (28):
ASNS, GLS, GLS2, GOT1, MYC, MIR23B, MIR23A, GLUD2, SLC7A11, MTOR, SLC1A5, GPT, TP53, GOT2, NFE2L2, SLC3A2, TP73, TP63, GLUD1, SLC38A5, PYCR1, PSAT1, PSPH, GCLM, RB1,
GCLC, SLC7A5, ALDH18A1

Gene set: Glutamine in Cancer Metabolism
